# SLITRK1

Organism: Homo sapiens
Source: miEAA, NPInter mature

microRNAs (19):
- hsa-miR-103a-2-5p
- hsa-miR-107
- hsa-miR-181a-3p
- hsa-miR-181b-5p
- hsa-miR-181c-3p
- hsa-miR-181d-5p
- hsa-miR-298
- hsa-miR-3193
- hsa-miR-323b-3p
- hsa-miR-338-3p
- hsa-miR-374a-3p
- hsa-miR-4262
- hsa-miR-517-5p
- hsa-miR-517c-3p
- hsa-miR-520g-3p
- hsa-miR-520h
- hsa-miR-532-3p
- hsa-miR-561-3p
- hsa-miR-600
